Organism: Arabidopsis thaliana
Source: Gene Ontology annotations
Aspect: biological process
Evidence codes: IMP mutant phenotype

Genes annotated directly (5):
- XRN3 (5'-3' exoribonuclease 3): involved in, IMP PMID:17993620
- AT1G21580 (Zinc finger C-x8-C-x5-C-x3-H type family protein): acts upstream of or within, IMP PMID:26828932
- XRN2 (exoribonuclease 2): involved in, IMP PMID:17993620
- RRP4 (ribosomal RNA processing 4): acts upstream of or within, IMP PMID:26828932
- HEN2 (RNA helicase, ATP-dependent, SK12/DOB1 protein): acts upstream of or within, IMP PMID:26828932

Further genes annotated to more specific terms (3):
CPL3, AT2G45620, RST1

GO term: negative regulation of post-transcriptional gene silencing
Any process that decreases the frequency, rate or extent of the inactivation of gene expression by a posttranscriptional mechanism.
Identifier: GO:0060149
Synonyms: negative regulation of posttranscriptional gene silencing
Parent terms: is a positive regulation of gene expression; is a negative regulation of biological process; is a regulation of post-transcriptional gene silencing
Regulates: negatively regulates post-transcriptional gene silencing
Child terms with annotated genes: negative regulation of post-transcriptional gene silencing by regulatory ncRNA (3)
